# drinking behavior

Organism: Danio rerio
Source: Gene Ontology annotations
Aspect: biological process
Evidence codes: ISS sequence or structural similarity

The specific behavior of an organism relating to the intake of liquids, especially water.

Genes annotated directly (1):
- apln (apelin): involved in, ISS

Identifier: GO:0042756
Synonyms: drinking behaviour
Parent terms: is a feeding behavior
